Variola virus human/India/Ind3/1967: curated Gene Ontology annotations
Source: UniProt-GOA
Evidence codes: EXP inferred from experiment; IDA direct assay; ISS sequence or structural similarity

symbiont-mediated suppression of host NF-kappaB cascade (biological process, GO:0085034)
- OPG003 (Ankyrin repeat protein OPG003): involved in, IDA PMID:19451633

extracellular region (cellular component, GO:0005576)
- OPG002 (Cytokine response-modifying protein B): is active in, IDA PMID:16581912; located in, ISS
- OPG204 (Soluble interferon alpha/beta receptor OPG204): located in, ISS
- OPG170 (Protein OPG170): located in, ISS
- OPG019 (Pro-variola growth factor): located in, ISS
- OPG038 (Early protein OPG038): located in, ISS

host cell Golgi apparatus (cellular component, GO:0044177)
- OPG162 (Protein OPG162): located in, ISS

host cell cytoplasm (cellular component, GO:0030430)
- OPG175 (Cu-Zn superoxide dismutase-like protein OPG175): located in, ISS
- OPG037 (Inhibitor of Apoptosis OPG037): located in, ISS
- OPG079 (Protein OPG079): located in, ISS
- OPG066 (DNA-directed RNA polymerase 30 kDa polypeptide): located in, ISS
- OPG135 (Virion membrane protein OPG135): located in, ISS
- OPG106 (Dual specificity protein phosphatase OPG106): located in, ISS
- OPG142 (Core protein OPG142): located in, ISS
- OPG097 (Protein OPG097): located in, ISS
- OPG088 (Glutaredoxin-2): located in, ISS
- OPG091 (Protein OPG091): located in, ISS
- OPG117 (Uncoating factor OPG117): located in, ISS
- OPG199 (Serine proteinase inhibitor 2): located in, ISS
- OPG096 (Protein OPG096): located in, ISS
- OPG110 (Late transcription elongation factor OPG110): located in, ISS
- OPG068 (Protein OPG068): located in, ISS
- OPG067 (Protein OPG067): located in, ISS
- OPG070 (Protein OPG070): located in, ISS
- OPG069 (Truncated protein OPG069): located in, ISS
- OPG208 (Serine proteinase inhibitor 1): located in, ISS
- OPG072 (Probable FAD-linked sulfhydryl oxidase OPG072): located in, ISS
- OPG132 (Virion morphogenesis protein OPG132): located in, ISS
- OPG112 (Late protein OPG112): located in, ISS
- OPG180 (DNA ligase): located in, ISS
- OPG187 (B1 kinase): located in, ISS
- OPG098 (Core protein VP8): located in, ISS
- OPG137 (Protein OPG137): located in, ISS
- OPG031 (Protein C4): located in, ISS
- OPG146 (Protein OPG146): located in, ISS
- OPG100 (Virion assembly protein OPG100): located in, ISS

host cell endoplasmic reticulum (cellular component, GO:0044165)
- OPG054 (Serine/threonine-protein kinase 2): located in, ISS
- OPG038: located in, ISS

host cell endoplasmic reticulum membrane (cellular component, GO:0044167)
- OPG107 (Late protein H2): located in, ISS
- OPG096: located in, ISS
- OPG070: located in, ISS
- OPG057 (Envelope phospholipase OPG057): located in, ISS

host cell endoplasmic reticulum-Golgi intermediate compartment (cellular component, GO:0044172)
- OPG054: located in, ISS

host cell endoplasmic reticulum-Golgi intermediate compartment membrane (cellular component, GO:0044173)
- OPG130 (39kDa core protein OPG130): located in, ISS

host cell endosome (cellular component, GO:0044174)
- OPG056 (Protein OPG056): located in, ISS

host cell membrane (cellular component, GO:0033644)
- OPG161 (Protein OPG161): located in, ISS
- OPG185 (Protein OPG185): located in, ISS
- OPG172 (Protein A43): located in, ISS
- OPG112: located in, ISS
- OPG019: located in, ISS
- OPG166 (Protein OPG166): located in, ISS

host cell mitochondrion (cellular component, GO:0033650)
- OPG122 (mRNA-decapping protein OPG122): located in, ISS

host cell nucleus (cellular component, GO:0042025)
- OPG067: located in, ISS
- OPG036 (Protein OPG036): located in, ISS
- OPG003: is active in, IDA PMID:19451633
- OPG031: located in, ISS
- OPG146: located in, ISS

host cell plasma membrane (cellular component, GO:0020002)
- OPG164 (Protein OPG164): located in, ISS
- OPG049 (Protein OPG049): located in, ISS

host cell surface (cellular component, GO:0044228)
- OPG172: located in, ISS

membrane (cellular component, GO:0016020)
- OPG125 (Scaffold protein OPG125): located in, ISS

viral membrane (cellular component, GO:0036338)
- OPG057: located in, ISS

virion membrane (cellular component, GO:0055036)
- OPG161: located in, ISS
- OPG185: located in, ISS
- OPG140 (Virion membrane protein OPG140): located in, ISS
- OPG104 (Protein OPG104): located in, ISS
- OPG135: located in, ISS
- OPG105 (DNA-directed RNA polymerase 147 kDa polypeptide): located in, ISS
- OPG086 (Entry-fusion complex protein OPG086): located in, ISS
- Protein OPG153 (Envelop protein OPG153): located in, ISS
- OPG107: located in, ISS
- OPG139 (Virion membrane protein OPG139): located in, ISS
- OPG143 (Virion membrane protein OPG143): located in, ISS
- OPG099 (Entry-fusion complex protein OPG094): located in, ISS
- OPG094 (Entry-fusion complex protein OPG094): located in, ISS
- OPG096: located in, ISS
- OPG144 (Virion membrane protein OPG144 precursor): located in, ISS
- OPG076 (Entry-fusion complex protein OPG076): located in, ISS
- OPG081 (Protein OPG081): located in, ISS
- OPG162: located in, ISS
- OPG078 (Protein OPG078): located in, ISS
- OPG141 (Virion membrane protein OPG141): located in, ISS
- OPG072: located in, ISS
- OPG147 (Virion membrane protein OPG147): located in, ISS
- OPG155 (Envelope protein OPG155): located in, ISS
- OPG056: located in, ISS
- OPG053 (EFC-associated protein OPG053): located in, ISS
- OPG108 (Envelope protein H3): located in, ISS
- OPG057: located in, ISS

3-beta-hydroxy-Delta5-steroid dehydrogenase (NAD+) activity (molecular function, GO:0003854)
- OPG174 (3 beta-hydroxysteroid dehydrogenase/Delta 5-->4-isomerase): enables, ISS

5'-3' RNA polymerase activity (molecular function, GO:0034062)
- OPG103 (DNA-directed RNA polymerase 22 kDa subunit): enables, ISS
- OPG105: enables, ISS
- OPG119 (DNA-directed RNA polymerase 18 kDa subunit): enables, ISS
- OPG151 (DNA-directed RNA polymerase 133 kDa polypeptide): enables, ISS
- OPG156 (DNA-directed RNA polymerase 35 kDa subunit): enables, ISS

ATP hydrolysis activity (molecular function, GO:0016887)
- OPG084 (RNA helicase NPH-II): enables, ISS

D-type glycerophospholipase activity (molecular function, GO:0004630)
- OPG057: enables, ISS

DNA polymerase activity (molecular function, GO:0034061)
- OPG071 (DNA polymerase): enables, ISS

dTMP kinase activity (molecular function, GO:0004798)
- OPG178 (Thymidylate kinase): enables, ISS

dUTP diphosphatase activity (molecular function, GO:0004170)
- OPG046 (Deoxyuridine 5'-triphosphate nucleotidohydrolase): enables, ISS

mRNA 5'-triphosphate monophosphatase activity (molecular function, GO:0140818)
- D1R (mRNA-capping enzyme catalytic subunit): enables, ISS

methyltransferase cap1 activity (molecular function, GO:0004483)
- OPG102 (Cap-specific mRNA (nucleoside-2'-O-)-methyltransferase): enables, ISS

poly(A) RNA polymerase activity (molecular function, GO:1990817)
- OPG063 (Poly(A) polymerase catalytic subunit): enables, ISS

protein sequestering activity (molecular function, GO:0140311)
- OPG003: enables, IDA (part of symbiont-mediated suppression of host NF-kappaB cascade; occurs in host cell nucleus; has input UniProtKB:P19838; directly negatively regulates DNA-binding transcription factor activity) PMID:19451633

protein serine kinase activity (molecular function, GO:0106310)
- OPG187: enables, ISS

protein serine/threonine phosphatase activity (molecular function, GO:0004722)
- OPG106: enables, EXP PMID:16793284; enables, EXP PMID:17505108

protein tyrosine phosphatase activity (molecular function, GO:0004725)
- OPG106: enables, EXP PMID:17505108; enables, EXP PMID:16793284

ribonucleoside triphosphate phosphatase activity (molecular function, GO:0017111)
- OPG123 (Nucleoside triphosphatase I): enables, ISS

ribonucleoside-diphosphate reductase activity, thioredoxin disulfide as acceptor (molecular function, GO:0004748)
- OPG080 (Ribonucleoside-diphosphate reductase large subunit): enables, ISS

steroid Delta-isomerase activity (molecular function, GO:0004769)
- OPG174: enables, ISS

thiol oxidase activity (molecular function, GO:0016972)
- OPG072: enables, ISS

thymidine kinase activity (molecular function, GO:0004797)
- OPG101 (Thymidine kinase): enables, ISS

tumor necrosis factor receptor activity (molecular function, GO:0005031)
- OPG002: enables, IDA (occurs in extracellular region; has input UniProtKB:P01375; directly negatively regulates cytokine activity) PMID:16581912

uracil DNA N-glycosylase activity (molecular function, GO:0004844)
- OPG116 (Uracil-DNA glycosylase): enables, ISS
